Organism: Homo sapiens
Source: ChEA3, GTEx co-expression library
Content: the 300 genes whose expression follows the factor's most closely across GTEx samples

Co-expressed genes (300):
ZNF540, CELSR3, UNC79, GPRASP1, ATP8A2, ZNF793, MAPK8IP3, MATCAP1, UNC80, MADD, AP3B2, PPP1R3E, ICA1L, CAPRIN2, PHC1, RTL5, AHI1, NISCH, DENND6B, KSR2, PRR36, GRIPAP1, ZNF248, ASIC3, DTX3,
TMEM63C, PPIP5K1, CELF6, NEURL4, KLC2, CACNA1B, MELTF-AS1, SEZ6L2, ARHGAP33, RIC3, CELF3, CROCCP3, USP11, CRMP1, KNDC1, BRF1, NDUFA6-DT, HECTD4, P4HTM, TCEAL6, EME2, FBXO44, PCNX2, PRRT2, SPTBN4,
PODXL2, IGDCC3, TSC2, RALGPS1, SRGAP3, RBM4B, TTC3, DZIP3, CARMIL3, SCNN1D, POGZ, PCLO, MAST1, SEC31B, GPR61, RPS6KL1, CDH18, ABCB9, GDI1, UNC13A, WDR17, FAM153CP, TCEA2, ANKS3, SLC25A27,
TSPYL2, ZSCAN1, SLC22A17, SYNE1, IFT172, LRRC74BNL, ZNF667, CPT1C, CHD5, LUC7L3, TMEM25, STXBP1, LAS1L, ABCG4, APBB1, POMT1, ADGRL1, SYT14, VPS53, XKR7, EID2B, TSC1, JAKMIP3, PTOV1, RHBDL1,
AMER3, RGS11, SLC25A14, LINC01567, ZNF382, TRO, CRTC1, GNB3, CLCN6, FZR1, NBEA, ZNF334, NOL4, PAXBP1-AS1, LRP2BP, TRIM46, RTEL1, SALL2, FAM241B, ABCC8, KCTD2, KIAA0513, GPRASP2, SPTAN1, PCDHA2,
FRS3, C2CD5, COL11A2, ATP6V0A1, MPP2, HDAC6, VAMP2, LHFPL4, DOP1A, DOCK3, ZNF157, TCEAL2, CLSTN3, TERF2IP, GPR148, BSN, MAP3K12, ADGRB3, YPEL4, IQSEC3, SLC2A11, MAP6, ATAT1, CFAP298, LINC00632,
SAFB2, CATSPER2, ZSCAN18, GRIK2, RNFT2, AJM1, GPR173, SEMA4F, FAM153B, STXBP5L, BSCL2, FGF17, ANKRD13B, MYT1, KPNA5, TUBGCP6, TCEAL5, LINC00665, SYNGR1, NMNAT2, ZFR2, MORN1, DISP2, ACTL6B, SMIM18,
SLC7A14, CLASP2, SNRNP70, LINC02210, PKD1, ERCC3, GPR162, LRRC37A3, C20orf203, MAPKBP1, SLC4A8, FAM171A2, SYT4, TRIM9, PDZD7, IGLON5, ENO2, TMEM145, NRXN2, BRICD5, MIR9-3HG, LINC02693, DGCR5, OSGEP, NYAP1,
PPM1H, GGT7, CTBP1, DCTN1, SNAP91, MAPK8IP2, SRRM4, KIF3A, STRC, AKAP8L, SRRM3, GRIK5, UBAP1L, CLVS2, TMC2, REPS1, PNMA8A, EML6, ZNF177, SLC8A2, ACD, TTBK1, ACAP3, PTPRN, CIC,
RABL2B, PRRT1, CACNG2, MAGEE2, BEGAIN, SPIRE2, KCNQ2, DMRTC1B, GNB5, ZNF607, PURG, TUB, SH2B1, CLSTN1, ZFYVE28, KCNT1, SGSM1, TMEM120B, PABPN1, C19orf81, UPF3A, IRGQ, SPOCK2, CAMTA2, GRM6,
ZNF821, SLC12A5, KHDC1, BEX2, REEP2, UNC5A, CDK20, SYNGAP1, ADD2, MAPRE3, NAT14, C14orf132, STX1B, MCF2L, SLC6A17, ZNF517, TMEM59L, GPR137C, SCAMP5, SH3GL2, NDRG3, ARK2C, ADAM22, ADAM11, ZFYVE27,
NPDC1, MAPT, CLIP3, ZNF493, MAP3K9, EML5, SFI1, LZTS3, GALNT9, ERAS, RAC3, TMEM151B, CA10, ZNF135, CEP126, CELF4, CAMK2N2, FAM135B, GPRIN1, KLHL3, CERS5, ZNF781, ZNF133, KIAA0087, TMEM179

Transcription factor: L3MBTL1 (L3MBTL histone methyl-lysine binding protein 1)
